Phenotype: absent extraocular muscles
Species: Mus musculus
Database: Mouse Genome Informatics, Mammalian Phenotype annotations of single-gene genotypes
Description: missing the striated muscles that are located within the orbit but are extrinsic and separate from the eyeball itself and control the movements of the eyeball and the superior eyelid
Identifier: MP:0030171
Synonyms: absent extra-ocular muscles; missing extra-ocular muscles; missing extraocular muscles
Parent terms: is a abnormal extraocular muscle morphology; is a absent eye muscles

Genes whose perturbation gives this phenotype (2):
- Myf5 (myogenic factor 5): Myf5<tm1Pas>/Myf5<tm1Pas> PMID:19531352
- Pitx2 (paired-like homeodomain transcription factor 2): Pitx2<tm1Kki>/Pitx2<tm1Kki> PMID:10572050; Pitx2<tm1Jfm>/Pitx2<tm1Jfm> PMID:10499585
